# inositol metabolic process

Organism: Gallus gallus
Source: Gene Ontology annotations
Aspect: biological process
Evidence codes: IBA biological aspect of ancestor

The chemical reactions and pathways involving inositol, 1,2,3,4,5,6-cyclohexanehexol, a growth factor for animals and microorganisms.

Genes annotated directly (1):
- IMPA2 (inositol monophosphatase 2): involved in, IBA

Further genes annotated to more specific terms (2):
ISYNA1, MIOX

Identifier: GO:0006020
Synonyms: inositol metabolism; vitamin Bh metabolic process; vitamin Bh metabolism
Parent terms: is a polyol metabolic process
Child terms with annotated genes: inositol biosynthetic process (1); inositol catabolic process (1)
